Organism: Homo sapiens
Source: Rat Genome Database disease ontology annotations
Evidence codes: EXP inferred from experiment; IAGP association of genotype and phenotype

Genes annotated directly (3):
- GJB3 (gap junction protein beta 3): IAGP from ClinVar
- TCAP (titin-cap): EXP from CTD; IAGP from ClinVar; IAGP from OMIM; 17 more
- TNNI3 (troponin I3, cardiac type): IAGP from ClinVar PMID:11735257

Disease: hypertrophic cardiomyopathy 25
A familial hypertrophic cardiomyopathy that has material basis in heterozygous mutation in the TCAP gene on chromosome 17q12.
Identifier: DOID:0110328
Synonyms: cardiomyopathy familial hypertrophic 25; CMH25
Parent terms: is a familial hypertrophic cardiomyopathy; is a dilated cardiomyopathy
